Organism: Homo sapiens
Source: Harmonizome dataset HMDB Metabolites of Enzymes
Set type: metabolite
Association: protein-metabolite associations by manual literature curation
Measurement: association by literature curation

Genes (77):
- ABCB4 (ATP binding cassette subfamily B member 4)
- APOA5 (apolipoprotein A5)
- ARFGAP1 (ARF GTPase activating protein 1)
- ATP10A (ATPase phospholipid transporting 10A (putative))
- ATP10B (ATPase phospholipid transporting 10B (putative))
- ATP10D (ATPase phospholipid transporting 10D (putative))
- ATP11A (ATPase phospholipid transporting 11A)
- ATP11B (ATPase phospholipid transporting 11B (putative))
- ATP11C (ATPase phospholipid transporting 11C (ATP11C blood group))
- ATP8A1 (ATPase phospholipid transporting 8A1)
- ATP8A2 (ATPase phospholipid transporting 8A2)
- ATP8B1 (ATPase phospholipid transporting 8B1)
- ATP8B2 (ATPase phospholipid transporting 8B2)
- ATP8B3 (ATPase phospholipid transporting 8B3)
- ATP8B4 (ATPase phospholipid transporting 8B4 (putative))
- ATP9A (ATPase phospholipid transporting 9A)
- BDH1 (3-hydroxybutyrate dehydrogenase 1)
- CEPT1 (choline/ethanolamine phosphotransferase 1)
- CHKA (choline kinase alpha)
- CHPT1 (choline phosphotransferase 1)
- CLC (Charcot-Leyden crystal galectin)
- LCAT (lecithin-cholesterol acyltransferase)
- LPCAT1 (lysophosphatidylcholine acyltransferase 1)
- LPCAT2 (lysophosphatidylcholine acyltransferase 2)
- LPCAT3 (lysophosphatidylcholine acyltransferase 3)
- LRAT (lecithin retinol acyltransferase)
- LYPLA1 (lysophospholipase 1)
- LYPLA2 (lysophospholipase 2)
- MOGAT2 (monoacylglycerol O-acyltransferase 2)
- PCTP (phosphatidylcholine transfer protein)
- PCYT1A (phosphate cytidylyltransferase 1A, choline)
- PCYT1B (phosphate cytidylyltransferase 1B, choline)
- PEBP1 (phosphatidylethanolamine binding protein 1)
- PEBP4 (phosphatidylethanolamine binding protein 4)
- PEMT (phosphatidylethanolamine N-methyltransferase)
- PITPNA (phosphatidylinositol transfer protein alpha)
- PITPNB (phosphatidylinositol transfer protein beta)
- PITPNM1 (phosphatidylinositol transfer protein membrane associated 1)
- PITPNM2 (phosphatidylinositol transfer protein membrane associated 2)
- PITPNM3 (PITPNM family member 3)
- PLA2G10 (phospholipase A2 group X)
- PLA2G12A (phospholipase A2 group XIIA)
- PLA2G12B (phospholipase A2 group XIIB)
- PLA2G15 (phospholipase A2 group XV)
- PLA2G1B (phospholipase A2 group IB)
- PLA2G2A (phospholipase A2 group IIA)
- PLA2G2C (phospholipase A2 group IIC)
- PLA2G2D (phospholipase A2 group IID)
- PLA2G2E (phospholipase A2 group IIE)
- PLA2G2F (phospholipase A2 group IIF)
- PLA2G3 (phospholipase A2 group III)
- PLA2G4A (phospholipase A2 group IVA)
- PLA2G4B (phospholipase A2 group IVB)
- PLA2G4C (phospholipase A2 group IVC)
- PLA2G4D (phospholipase A2 group IVD)
- PLA2G4E (phospholipase A2 group IVE)
- PLA2G4F (phospholipase A2 group IVF)
- PLA2G5 (phospholipase A2 group V)
- PLA2G6 (phospholipase A2 group VI)
- PLB1 (phospholipase B1)
- PLCD3 (phospholipase C delta 3)
- PLD1 (phospholipase D1)
- PLD2 (phospholipase D2)
- PLD3 (phospholipase D family member 3)
- PLD4 (phospholipase D family member 4)
- PLD6 (phospholipase D family member 6)
- PLSCR1 (phospholipid scramblase 1)
- PLSCR2 (phospholipid scramblase 2)
- PLSCR3 (phospholipid scramblase 3)
- PLSCR4 (phospholipid scramblase 4)
- PLSCR5 (phospholipid scramblase family member 5)
- PLTP (phospholipid transfer protein)
- PNPLA6 (patatin like domain 6, lysophospholipase)
- PTDSS1 (phosphatidylserine synthase 1)
- SCGB1A1 (secretoglobin family 1A member 1)
- SGMS1 (sphingomyelin synthase 1)
- SGMS2 (sphingomyelin synthase 2)

Set: PC(20:3(5Z,8Z,11Z)/20:2(11Z,14Z))
Link: http://www.hmdb.ca/metabolites/HMDB08375
